Organism: Mus musculus
Source: Mouse Genome Informatics, Mammalian Phenotype annotations of single-gene genotypes

Genes whose perturbation gives this phenotype (2):
- Calca (calcitonin/calcitonin-related polypeptide, alpha): Calca<tm1Jpc>/Calca<tm1Jpc> PMID:11276224
- Chrna4 (cholinergic receptor, nicotinic, alpha polypeptide 4): Chrna4<tm2Lst>/Chrna4<tm2Lst> PMID:15528443; Chrna4<tm1Lst>/Chrna4<+> PMID:11226318

Phenotype: enhanced behavioral response to nicotine
increased sensitivity to nicotine resulting in a behavioral response, such as induced hyperactivity or stereotypic behavior, or decreased dosage threshold for the appearance of the behavioral response
Identifier: MP:0009752
Synonyms: enhanced behavioural response to nicotine
Parent terms: is a enhanced behavioral response to addictive substance; is a abnormal behavioral response to nicotine
